Organism: Caenorhabditis elegans
Source: Gene Ontology annotations
Aspect: biological process
Evidence codes: IBA biological aspect of ancestor

Genes annotated directly (2):
- pld-1 (Phospholipase): involved in, IBA
- sym-4 (WD repeat-containing protein 44): involved in, IBA

Further genes annotated to more specific terms (67):
- wve-1 (WH2 domain-containing protein;Wiskott-Aldrich syndrome protein family member)
- C15C8.4 (Alpha-2-macroglobulin RAP C-terminal domain-containing protein)
- toca-2 (Transducer of Cdc42-dependent actin assembly protein 2 homolog)
- C18B2.5 (G domain-containing protein)
- pad-1 (Protein pad-1)
- snt-3 (C2 domain-containing protein)
- sac-2 (Inositol phosphatase domain-containing protein;SAC domain-containing protein)
- mon-2 (Monensin-resistant homolog 2)
- rme-6 (Receptor-mediated endocytosis protein 6)
- C18F10.7 (ANK_REP_REGION domain-containing protein;Ankyrin repeat domain-containing protein)
- snt-6 (C2 domain-containing protein)
- tat-5 (Phospholipid-transporting ATPase;putative phospholipid-transporting ATPase tat-5)
- F41H10.4 (GRIP domain-containing protein)
- pkc-1 (Protein kinase C;Protein kinase C-like 1B)
- ath-1 (palmitoyl-protein hydrolase)
- cla-1 (Protein clarinet)
- T27E4.1 (C2 domain-containing protein)
- gck-1 (Germinal center kinase 1;non-specific serine/threonine protein kinase)
- erm-1 (Moesin/ezrin/radixin homolog 1)
- cnt-1 (ANK_REP_REGION domain-containing protein;Arf-GAP with coiled-coil, ANK repeat and PH domain-containing protein 2;Truncated cnt-1)
- cnt-2 (Arf-GAP with ANK repeat and PH domain-containing protein cnt-2)
- sel-5 (Serine/threonine-protein kinase sel-5)
- sng-1 (Synaptogyrin homolog 1)
- ccd-5 (C2 domain-containing protein)
- tbc-2 (PH domain-containing protein)
- ccm-3 (Programmed cell death protein 10 homolog)
- rab-37 (RAB family)
- gcy-9 (Receptor-type guanylate cyclase gcy-9)
- rga-1 (Rho GTPase-activating protein 68F;Rho-GAP domain-containing protein)
- snt-2 (Synaptotagmin 2)
- Y57G11C.22 (PRKCA-binding protein)
- arf-6 (ADP-ribosylation factor 6)
- rab-7 (Ras-related protein Rab-7a)
- wsp-1 (CRIB domain-containing protein)
- mrck-1 (Serine/threonine-protein kinase mrck-1;non-specific serine/threonine protein kinase)
- gex-2 (Cytoplasmic FMR1-interacting protein homolog)
- snt-4 (C2 domain-containing protein)
- nfm-1 (FERM domain-containing protein)
- sorf-1 (Suppressor of organelle fusion 1)
- toca-1 (Transducer of Cdc42-dependent actin assembly protein 1 homolog)
- ZK669.5 (GTP-binding protein Rheb;GTP-binding protein Rhes)
- gakh-1 (Protein kinase domain-containing protein)
- bec-1 (Beclin homolog)
- cdc-42 (Cell division control protein 42 homolog)
- sep-1 (Separin homolog sep-1)
- arf-1 (ADP-ribosylation factor 1-like 2)
- syx-4 (Putative syntaxin-4)
- sue-1 (C2 domain-containing protein)
- aex-6 (small monomeric GTPase)
- snt-5 (C2 domain-containing protein)
- sand-1 (Vacuolar fusion protein MON1 homolog)
- abi-1 (SH3 domain-containing protein)
- Y92H12A.2 (E3 ubiquitin-protein ligase;HECT-type E3 ubiquitin transferase)
- pph-5 (Serine/threonine specific protein phosphatases domain-containing protein;Serine/threonine-protein phosphatase 5)
- rap-1 (Ras-related protein Rap-1)
- DH11.5 (C2 domain-containing protein)
- rme-8 (J domain-containing protein)
- eat-17 (Rab GTPase-activating protein eat-17)
- sorf-2 (Suppressor of organelle fusion 2)
- unc-10 (Rab-3-interacting molecule unc-10)
- snt-1 (C2 domain-containing protein;Synaptotagmin-1)
- cpx-1 (Putative complexin-1)
- rbf-1 (Rabphilin-1)
- gex-3 (Membrane-associated protein gex-3)
- snt-7 (C2 domain-containing protein)
- chc-1 (putative clathrin heavy chain 1)
- tom-1 (Lethal giant larvae homologue 2 domain-containing protein;V-SNARE coiled-coil homology domain-containing protein)

GO term: regulation of vesicle-mediated transport
Any process that modulates the rate, frequency, or extent of vesicle-mediated transport, the directed movement of substances, either within a vesicle or in the vesicle membrane, into, out of or within a cell.
Identifier: GO:0060627
Parent terms: is a regulation of cellular process; is a regulation of transport
Regulates: regulates vesicle-mediated transport
Child terms with annotated genes: regulation of exocytosis (27); regulation of vesicle fusion (12); regulation of Golgi to plasma membrane protein transport (1); regulation of receptor-mediated endocytosis (18); regulation of retrograde transport, endosome to Golgi (3); regulation of early endosome to late endosome transport (9); regulation of endocytic recycling (8)
